Organism: Homo sapiens
Source: Harmonizome dataset GO Biological Process Annotations 2025
Set type: biological process
Association: gene-biological process associations from curated gene annotations
Measurement: association by literature curation

Genes (12):
CALCA, CARTPT, GPR137, GPR137B, GREM1, IL6, INPP5D, P2RX7, SFRP1, TMEM119, TNFAIP3, UBASH3B

Set: negative regulation of bone remodeling
Any process that stops, prevents, or reduces the frequency, rate or extent of bone remodeling. (Gene Ontology, GO_0046851)
Link: http://amigo.geneontology.org/amigo/term/GO:0046851
